NFIB (nuclear factor I B)
Homo sapiens, TFLink, small- and large-scale evidence

Targets (1902):
AACS, AASDH, ABCA2, ABCA8, ABCC11, ABCC3, ABCE1, ABHD2, ABR, ABT1, ACAD9, ACADVL, ACAP3, ACAT1, ACBD4, ACOT11, ACOT8, ACOX1, ACOX2, ACOX3, ACP6, ACSF2, ACSS1, ACTL6A, ACTN3,
ACTN4, ACTR3, ACVR1, ADAM15, ADAM33, ADAMTS9, ADAP1, ADAT1, ADCYAP1, ADD1, ADGRB2, ADGRE5, ADGRG6, ADIRF, ADNP2, ADORA3, ADPGK, ADPRS, AEBP2, AEN, AGAP2, AGK, AGPAT1, AGPAT3, AGR2,
AHCYL1, AHCYL2, AHNAK, AIFM1, AK2, AKAP1, AKAP13, AKAP8L, AKIRIN1, AKR1D1, AKT1, AKT1S1, AKT2, ALDH16A1, ALDH3B1, ALDH3B2, ALDOC, ALKBH7, ALPL, ALPP, AMBP, AMN1, AMZ1, ANAPC10, ANAPC2,
ANKHD1, ANKHD1-EIF4EBP3, ANKRD11, ANKRD16, ANKRD2, ANKRD23, ANKRD39, ANP32E, AOPEP, AP1G1, AP2A1, AP2B1, AP3B2, AP3M2, AP3S2, AP4M1, AP5Z1, APBA3, APBB2, APBB3, APLN, APP, APPBP2, APTX, AQP3,
AQP5, AREL1, ARF5, ARFGEF2, ARFIP1, ARG2, ARHGAP24, ARHGEF1, ARHGEF10L, ARHGEF11, ARHGEF2, ARHGEF37, ARHGEF5, ARHGEF7, ARHGEF9, ARID1A, ARID1B, ARID4A, ARL6IP4, ARMC6, ARMH1, ARMH3, ARRB1, ARRDC1, ARRDC2,
ARRDC4, ARSA, ARVCF, ASAP1, ASB12, ASB3, ASB6, ASB7, ASCC2, ASIC3, ASNS, ASS1, ATAD2, ATAD3A, ATAD3B, ATF4, ATF5, ATF7, ATF7-NPFF, ATF7IP, ATG4B, ATG4D, ATG5, ATIC, ATL2,
ATP11A, ATP1A3, ATP2B4, ATP5F1B, ATP5F1E, ATP5ME, ATP5PD, ATP6V0A2, ATP6V0D1, ATP6V0E1, ATP6V1A, ATP6V1B1, ATP8B3, ATP9B, ATXN1L, ATXN2, ATXN2L, ATXN7L1, AURKA, AVPI1, AZI2, B3GALNT1, B3GAT3, B3GNT3, B4GALT3,
BAALC, BABAM2, BAG1, BAHCC1, BAP1, BATF, BAZ2A, BBX, BCAM, BCAR3, BCL3, BCL7A, BCR, BDKRB1, BECN1, BGN, BLM, BLOC1S1, BMF, BMP1, BOD1, BPNT1, BRAF, BRCA2, BRD2,
BRD3, BRD4, BRI3BP, BRINP2, BRWD1, BSCL2, BSG, BTBD19, BTK, BUB1B, BUD31, BYSL, C11orf68, C12orf43, C12orf60, C18orf21, C1D, C1orf232, C1orf74, C1QTNF6, C22orf39, C2CD3, C2orf15, C2orf42, C2orf81,
C3orf49, C4orf54, C9orf152, CA1, CACNB4, CACUL1, CAD, CALM1, CALM2, CALM3, CALML6, CAMP, CAMTA2, CAND1, CAPN1, CAPN15, CAPS2, CARD19, CARS2, CASKIN2, CASP7, CASP9, CASTOR3P, CASZ1, CATSPERZ,
CAV1, CBFA2T2, CBLN3, CBX3, CCDC134, CCDC150, CCDC159, CCDC17, CCDC183, CCDC192, CCDC33, CCDC40, CCDC59, CCDC61, CCDC77, CCDC86, CCDC91, CCDC9B, CCHCR1, CCN1, CCN2, CCN5, CCNA2, CCNC, CCND3,
CCNI, CCNL2, CCNP, CCT2, CCT3, CCT7, CD22, CD274, CD276, CD63, CD70, CDAN1, CDC20, CDC25A, CDC25C, CDC34, CDC42EP4, CDC5L, CDC73, CDCA3, CDCA5, CDH24, CDH26, CDHR2, CDIP1,
CDK11B, CDK18, CDKL2, CDKN1A, CDON, CELA3A, CENPA, CENPK, CENPS, CENPS-CORT, CENPU, CENPW, CEP112, CEP15, CEP170B, CERCAM, CERS4, CERS6, CES2, CFAP20, CFAP61, CFAP74, CFAP91, CFDP1, CGGBP1,
CHAC2, CHD3, CHD6, CHD7, CHD8, CHKA, CHLSN, CHMP1A, CHMP1B, CHMP4B, CHMP5, CHN1, CHODL, CHPF, CHRM1, CHST4, CHTF18, CIAO2B, CIB2, CIC, CIITA, CISD1, CISD3, CITED1, CITED2,
CITED4, CKB, CKS1B, CLASP2, CLCN3, CLDN4, CLDN6, CLEC16A, CLIP4, CLMP, CLPTM1, CLPTM1L, CLSTN1, CLSTN3, CMBL, CMTR1, CNDP2, CNGB1, CNNM3, CNOT3, CNOT7, CNTNAP2, CNTROB, COASY, COG7,
COL16A1, COL27A1, COL4A2, COL7A1, COL9A1, COPE, COPS7A, COPS7B, COPZ1, COQ8B, CORO2B, CORO6, COXFA4L2, CPSF3, CPSF4, CRAMP1, CREB3L2, CREB5, CRELD1, CREM, CRISPLD2, CRNKL1, CRTAP, CRTC2, CRTC3,
CS, CSF1, CSH2, CSNK1D, CSNK1G2, CSTF1, CSTF3, CTDP1, CTLA4, CTNNA1, CTNND2, CTSA, CTSB, CTSD, CTSH, CTU2, CUEDC1, CUX1, CWC25, CWF19L1, CXCR6, CXXC1, CYB561, CYB561D1, CYB5B,
CYC1, CYCS, CYP2R1, CYP4F11, CYP4F12, CYP4F2, CYP4F3, CYTH1, CYTH2, CYTH3, DAAM1, DAB1, DAPK3, DAXX, DCAF1, DCAF15, DCAF7, DCDC2B, DCHS2, DCPH1, DCTN4, DCUN1D4, DDB2, DDX23, DDX41,
DDX47, DDX49, DDX51, DDX55, DELE1, DENND5A, DGCR8, DGUOK, DHCR7, DHODH, DHRS1, DHRS13, DHRS4L2, DHX36, DHX9, DIABLO, DIAPH1, DICER1, DIP2A, DIP2B, DISC1, DKKL1, DLC1, DLG3, DLG5,
DLL4, DNAAF5, DNAH11, DNAH2, DNAH7, DNAJB11, DNAJB12, DNAJB5, DNAJC17, DNAJC18, DNAJC5B, DNAJC6, DNASE1L1, DNHD1, DNM2, DNM3, DNMT3A, DNTTIP1, DOCK6, DOCK8, DPF2, DPP6, DRAP1, DRC3, DRG1,
DUS2, DUSP1, DUSP3, DUSP8, DYNLL1, DYSF, E2F1, E2F6, E2F8, ECE1, ECH1, ECI1, EEF1AKMT2, EEF1D, EFCAB11, EFCAB14, EFNB3, EFR3B, EGR2, EHBP1L1, EHD1, EHD4, EHHADH, EID3, EIF2AK3,
EIF2B1, EIF3A, EIF3H, EIF3K, EIF4A1, EIF4EBP3, EIF4H, ELF1, ELL3, ELMO1, ELMO2, EME1, EML1, EML2, EMX1, ENC1, ENOSF1, ENOX2, ENPP1, ENSA, EOLA1, EPAS1, EPHA2, EPHB1, EPN3,
EPPK1, EPS15, EPS8, EPS8L1, ERBB2, ERGIC2, ERVW-1, ESPN, ESRP2, ESYT2, ETDC, EVA1C, EVI5L, EVL, EXOC2, EXOC7, EXOSC9, EXTL2, EXTL3, F12, FAAH, FAAP100, FADS1, FAHD2A, FAM117A,
FAM117B, FAM120AOS, FAM131A, FAM133B, FAM199X, FAM221A, FAM237A, FAM53C, FAM78B, FAM9C, FANCB, FANCC, FANCD2, FANCE, FANCI, FAXDC2, FBH1, FBXO15, FBXO16, FBXO24, FBXO25, FBXO33, FBXO34, FBXO44, FBXO45,
FBXO5, FCER2, FCF1, FCMR, FGD3, FGF1, FGF11, FICD, FITM2, FKBP14, FKBP2, FKBP4, FKSG59, FLAD1, FLNA, FLYWCH2, FMO1, FNTA, FOSL2, FOXH1, FOXI1, FOXK1, FOXRED2, FOXS1, FRAS1,
FRAT1, FRMD5, FRS2, FRYL, FSTL3, FUT8, FYB2, G2E3, G3BP1, GABBR1, GABRE, GABRP, GALNT16, GALNT9, GALNTL5, GALT, GAN, GANAB, GASK1A, GATAD2A, GATC, GBA1, GCH1, GCHFR, GCLC,
GDAP1, GDF11, GDF3, GDPD3, GEMIN6, GET4, GFRA3, GGH, GGT5, GH2, GINM1, GIT1, GLB1L2, GLOD4, GLOD5, GLRX5, GLT1D1, GMDS, GNA12, GNB5, GOSR2, GPAM, GPC6, GPHRA, GPN2,
GPNMB, GPR108, GPR35, GPR39, GRAMD2A, GREB1, GRHL2, GRK2, GRK6, GSAP, GSKIP, GSTCD, GSTP1, GTF2B, GTF2H3, GTPBP10, GTPBP2, GUCD1, GULP1, H2AC11, H2AZ2, H3-3A, H4C1, HARS2, HAUS5,
HBP1, HDAC5, HDGFL2, HECA, HECTD2, HEMK1, HERC1, HERC5, HES4, HES5, HEXIM1, HEXIM2, HGSNAT, HIBCH, HIKESHI, HINFP, HINT3, HIPK1, HIRA, HLA-A, HLTF, HMGA2, HMGB1, HNRNPA1, HNRNPA2B1,
HNRNPC, HNRNPH3, HNRNPL, HNRNPM, HOMER2, HOOK2, HOXB13, HPDL, HPSE, HRCT1, HRH3, HSDL2, HSPB1, HSPG2, HTD2, HTR3A, HTT, HYAL3, HYCC1, HYCC2, IDH3A, IDH3G, IFI30, IFI44L, IFRD2,
IFT122, IFT20, IFT27, IFT38, IFT43, IGFBP5, IGHM, IGHMBP2, IGSF10, IGSF9, IKBKG, IL10RB, IL18R1, IL1RAP, IL4I1, IL5RA, IMMP2L, IMPA2, INAVA, INHA, INO80B, INO80B-WBP1, INO80C, INPP4B, INPP5A,
INPP5D, INPP5J, INTS10, INTS12, INTS8, IPO11, IQGAP1, IQGAP3, IQSEC2, IRF2, IRF2BPL, IRF9, ISG15, ISG20, ISLR2, ISOC2, IST1, ISY1, ITFG2, ITGA3, ITGA5, ITGA7, ITGB1BP1, ITGB2, ITIH4,
ITM2C, ITPKC, JAG1, JARID2, JOSD2, JPT1, JPT2, JUND, JUP, KANSL1, KANSL1L, KANSL3, KAT6A, KAT6B, KAT7, KAZALD1, KBTBD2, KBTBD4, KCNJ11, KCNJ3, KCTD1, KCTD11, KCTD14, KCTD2, KCTD7,
KDM1A, KDM4B, KDM5A, KDSR, KHDC1, KHNYN, KHSRP, KIAA1143, KIAA1217, KIF14, KIF15, KIF16B, KIF2A, KIFAP3, KLC1, KLF10, KLHL11, KLK11, KLKB1, KMT2C, KMT5C, KPNA2, KPTN, KRT14, KRT17,
KRT36, KRT40, KRT7, KRT8, KRT80, KSR1, KYAT3, LAMB1, LAMB3, LAMC1, LAMC3, LARP1, LARP4B, LARS1, LCE1F, LCN8, LDAH, LDHA, LFNG, LGALS14, LIAS, LIFR, LIG1, LIMD1, LINS1,
LLGL2, LMAN2L, LMBR1, LMNA, LMNTD1, LMTK2, LPCAT1, LPIN2, LPP, LRATD2, LRCH4, LRIG3, LRP12, LRRC1, LRRC40, LRRC52, LRRC59, LRRC71, LRRC8D, LSM4, LTBP1, LTBP3, LTO1, LTV1, LUC7L,
LYPD1, LYRM2, LZTS2, MAB21L3, MACIR, MACROD2, MADD, MAEA, MAF1, MAFA, MAFG, MAGOH, MAGOHB, MAIP1, MALT1, MAML3, MAN2A2, MAP1S, MAP2K1, MAP3K13, MAP4K1, MAP4K2, MAPK8IP3, MAPKAP1, MAPKAPK3,
MAPKAPK5, MARCHF4, MARCHF7, MARS1, MARVELD3, MATCAP2, MAX, MB, MBD5, MBLAC1, MBNL1, MBP, MCCC1, MCCC2, MCF2L, MCF2L2, MCFD2, MCIDAS, MCM10, MCM7, MCM8, MCRS1, MDM2, MED15, MED20,
MED24, MED6, MED9, MEF2A, MEGF8, MELK, MEMO1, MEPCE, MESP1, METAP1D, METRN, METTL25, METTL2B, METTL4, MFAP3L, MFAP4, MFSD1, MFSD6, MGAT5B, MGLL, MGME1, MGP, MGRN1, MICAL1, MICAL2,
MIIP, MIR1915HG, MIR9-1HG, MISP, MLX, MLYCD, MMEL1, MMP16, MMP17, MND1, MNT, MOSMO, MOSPD2, MOV10, MPP1, MPP2, MPP3, MPPED2, MPV17L2, MPZL3, MRM3, MRPL21, MRPL24, MRPL27, MRPL34,
MRPL38, MRPL4, MRPL40, MRPL45, MRPL48, MRPL55, MRPS11, MRPS23, MRRF, MSANTD1, MSI2, MSMO1, MSN, MTA2, MTARC1, MTERF2, MTF2, MTFR2, MTHFD2L, MTMR10, MTOR, MTURN, MUC12, MUC5B, MUS81,
MYBBP1A, MYBPC1, MYCBP2, MYH10, MYH14, MYL11, MYL5, MYL6, MYLK3, MYO15A, MYO1A, MZF1, NAA50, NAA80, NADK, NADSYN1, NAGLU, NAIF1, NANS, NARF, NBPF14, NBPF15, NCAM2, NCAPH, NCBP1,
NCBP2, NCBP2AS2, NCK1, NCOA2, NCOR2, NDC80, NDUFAF8, NDUFB2, NDUFB3, NDUFS2, NDUFS3, NDUFV3, NECAB2, NECAB3, NEDD1, NELFA, NEO1, NET1, NEURL2, NEUROD2, NF2, NFATC2IP, NFATC4, NFE2L1, NFIA,
NFIB, NFIC, NFIL3, NFKBIA, NFS1, NFXL1, NGB, NGDN, NHERF2, NHP2, NLK, NLRP6, NMB, NME2, NOC4L, NOD2, NOP10, NOP9, NOPCHAP1, NOTCH2NLA, NPEPPS, NPLOC4, NPNT, NPY1R, NR2C2,
NREP, NRIP1, NRIP2, NSD2, NSMCE2, NSMCE4A, NSUN7, NTN4, NTSR1, NUBP2, NUDT18, NUMA1, NUMB, NUMBL, NUP133, NUP153, NUP214, NUP42, NUP62, NUTM1, NXT2, OBSL1, ODAM, OGG1, OLFML3,
OMA1, ORMDL3, OS9, OSBPL1A, OSBPL2, OSBPL5, OSBPL7, OSGIN1, OTUB2, OTUD5, OTULINL, OXA1L, OXSR1, P2RY8, PABPC4L, PABPN1, PACS1, PADI1, PAICS, PAIP2B, PAK1, PALLD, PAM, PAMR1, PAN2,
PARN, PAXX, PCBP2, PCDH9, PCDHGC3, PCIF1, PCK1, PCLAF, PDE4A, PDE4DIP, PDE7A, PDE8A, PDGFB, PDK1, PDK3, PEG10, PFAS, PGAP1, PGBD5, PGD, PGF, PGLYRP2, PGP, PHACTR3, PHB1,
PHLDB1, PHPT1, PHTF2, PIAS1, PIEZO1, PIGG, PIGM, PIGO, PIK3IP1, PIK3R2, PIK3R3, PIK3R5, PINX1, PIPOX, PITX3, PJVK, PKD1, PKIG, PKM, PKNOX1, PKP2, PLA2G4B, PLA2G4D, PLAT, PLAUR,
PLBD2, PLCB4, PLCD3, PLCG1, PLCH1, PLD6, PLEK2, PLEKHA8, PLEKHH3, PLEKHM1, PLOD2, PLS1, PLS3, PMEL, PMP22, PMVK, PNKD, PNKP, PNLIPRP1, PNPLA1, PNRC1, PNRC2, POC1B, POC1B-GALNT4, POFUT3,
POLA1, POLA2, POLE, POLR1F, POLR1H, POLR2E, POLR2M, POM121, POP7, POR, POU2F3, PPAN, PPARD, PPAT, PPFIA4, PPIG, PPIH, PPIL4, PPM1B, PPM1H, PPM1J, PPM1K, PPP1R15A, PPP1R16A, PPP1R37,
PPP1R3F, PPP2R3B, PPP2R5C, PPP5D1P, PPP6R1, PPWD1, PRADC1, PRC1, PRDX5, PRELID3A, PREX1, PRG2, PRKACA, PRKCD, PRKCE, PRKCI, PRKD2, PRKRIP1, PRMT1, PROX2, PROZ, PRPF40B, PRPF6, PRPSAP2, PRR11,
PRR14, PRR18, PRSS21, PRSS41, PRSS8, PRUNE2, PRXL2B, PSKH1, PSMD7, PSME3, PTBP1, PTCD1, PTDSS2, PTEN, PTER, PTK2, PTK7, PTMA, PTMS, PTPA, PTPRF, PTPRH, PTPRU, PTRH1, PVALB,
PWWP2A, PXMP2, PYCR2, PYROXD2, R3HDM1, RAB11B, RAB21, RAB26, RAB28, RAB2B, RAB30, RAB37, RAB3GAP2, RAB40C, RAB5B, RAB5IF, RAB6A, RAB8A, RABGAP1L, RAD23A, RAD54L, RAET1L, RALGAPA1, RAMAC, RANBP1,
RANBP2, RAP1GAP, RAP2A, RAP2B, RAPGEF3, RARA, RASA3, RASGRF1, RAVER1, RBBP5, RBBP8, RBBP8NL, RBIS, RBKS, RBL2, RBM18, RBM34, RBM42, RBMXL1, RBPJ, RCBTB1, RCOR1, RDH13, RECQL4, REEP4,
RELA, RELB, REPIN1, RFC1, RFC2, RFC3, RFLNA, RFWD3, RFX1, RGMA, RGMB, RGS3, RHOBTB2, RHOBTB3, RHOT2, RIGI, RIPOR1, RLF, RMDN3, RMND1, RNASEK, RNASEK-C17orf49, RNF123, RNF139, RNF145,
RNF149, RNF150, RNF166, RNF186, RNF19A, RNF212, RNF224, RNF5, RNFT1, RNFT2, RNPS1, ROBO3, ROMO1, RORC, RPH3AL, RPL18A, RPL24, RPL36A, RPL36A-HNRNPH2, RPL37, RPL37A, RPL9, RPP14, RPRD1A, RPS14,
RPS18, RPS29, RPS3, RPS6KB2, RRM1, RRP1, RRP15, RSF1, RSPH4A, RSRC1, RSRP1, RTBDN, RUMY1, RUNX1, S100A1, S100A12, S100A13, S100A14, S100A16, S100A8, SAAL1, SALL4, SAMD10, SAMD11, SAP130,
SAPCD2, SBNO2, SCAMP1, SCFD2, SCGB1D2, SCGB2A2, SCLY, SCML1, SCN1A, SCOC, SCRN2, SCUBE2, SCYL1, SEC23A, SEC62, SELENBP1, SELPLG, SEMA4B, SEMA4D, SEMA6A, SEMA6D, SEPTIN11, SEPTIN9, SERINC2, SERPINF1,
SETD5, SF3B5, SFN, SFTPD, SGMS1, SGMS2, SGPP1, SGTA, SH2B3, SH3TC2, SHARPIN, SHC1, SHKBP1, SIN3A, SINHCAF, SIVA1, SIX5, SKA2, SKIL, SLC11A2, SLC17A9, SLC19A1, SLC19A2, SLC1A6, SLC22A23,
SLC23A1, SLC25A10, SLC25A25, SLC25A28, SLC25A33, SLC25A36, SLC25A37, SLC25A42, SLC25A45, SLC26A11, SLC2A1, SLC2A4RG, SLC30A7, SLC35A4, SLC35C1, SLC35E1, SLC35E2A, SLC35F5, SLC38A6, SLC39A1, SLC39A3, SLC3A2, SLC44A1, SLC44A2, SLC44A4,
SLC45A4, SLC46A2, SLC5A5, SLC60A2, SLC6A3, SLC71A3P, SLC9A1, SLC9A6, SLCO2B1, SLF1, SLX9, SMARCA2, SMARCD2, SMG7, SMG9, SMIM10, SMIM10L1, SMIM12, SMIM22, SMPD4, SMYD3, SNAI1, SNRNP70, SNRPA1, SNRPD3,
SNX5, SNX8, SOAT1, SOS1, SOX13, SOX7, SP1, SP2, SPACA7, SPACDR, SPAG4, SPAG5, SPAG7, SPATS2L, SPC24, SPECC1L, SPG7, SPINT2, SPNS2, SPOCK1, SPRED1, SPRED2, SPRING, SPSB1, SPSB3,
SPTLC1, SQSTM1, SRCAP, SREBF1, SRFBP1, SRGAP2, SRI, SRPK1, SRSF10, SRSF11, SRSF7, SSNA1, SSTR5, SSU72, ST14, ST3GAL2, ST8SIA1, STARD10, STAT3, STAT6, STEEP1, STING1, STIP1, STK11, STK11IP,
STKLD1, STN1, STOX1, STRA6, STRN3, STT3A, STX16, STX16-NPEPL1, STX3, STXBP3, SUGP1, SULT1A1, SUPV3L1, SVIP, SYBU, SYCP2L, SYMPK, SYNGR4, SYT12, SYT7, SYT8, SYTL4, TACO1, TACR1, TAF11,
TAF2, TAF7L, TAFAZZIN, TAL1, TARS2, TBC1D1, TBC1D10B, TBC1D17, TBC1D30, TBC1D8, TBL3, TCERG1, TCF19, TCF25, TCF3, TCF7, TCP11L1, TDP1, TDRD5, TDRKH, TEAD1, TEAD2, TEDC1, TEF, TENT5B,
TEPSIN, TESMIN, TFAP4, TFF1, TFPI, TFR2, TGFB1I1, TGM5, THADA, THAP4, THSD4, THUMPD1, TICRR, TIGD4, TINAGL1, TIPARP, TIPIN, TJP3, TK2, TLE3, TLE5, TLK2, TM2D2, TM4SF4, TMC1,
TMED3, TMEM105, TMEM147, TMEM14B, TMEM14C, TMEM160, TMEM170A, TMEM177, TMEM18, TMEM185B, TMEM198, TMEM210, TMEM230, TMEM248, TMEM39A, TMEM44, TMEM50A, TMEM52, TMEM53, TMEM60, TMEM69, TMEM87B, TMEM94, TMIGD3, TMOD4,
TMT1A, TMTC2, TMUB2, TNFAIP1, TNFRSF25, TNIP1, TNS2, TOM1L2, TOP2A, TOP2B, TOP6BL, TOX4, TP53BP1, TP53I13, TPGS1, TPRG1, TPRN, TRA2A, TRA2B, TRABD, TRABD2B, TRAF2, TRAF4, TRAP1, TRAPPC1,
TRAPPC2, TRAPPC2B, TRAPPC9, TRAV9-2, TRIAP1, TRIB1, TRIB3, TRIM16L, TRIM65, TRIM7, TRIP10, TRIP4, TRIP6, TRMT1, TRMT112, TRMT2A, TRMT44, TRMT5, TRMT6, TRMT61B, TRNAU1AP, TRNT1, TRPV2, TRRAP, TSACC,
TSC22D2, TSC22D4, TSGA10, TSHZ2, TSLIG2, TSNARE1, TSPAN31, TSPAN4, TSPAN9, TSTD2, TTC1, TTC22, TTC4, TTC7A, TTF2, TTLL5, TTPAL, TTYH1, TUBB4B, TUFT1, TULP3, TUSC1, TUT7, TVP23B, TXNL1,
TYRO3, TYRP1, TYW5, UBA2, UBAP2L, UBB, UBC, UBE2G1, UBE2H, UBE2Q1, UBE2Z, UBP1, UBR2, UBXN11, UCN, UFD1, UGT1A6, ULK3, UNC5A, UPP1, UPP2, UPRT, UQCC6, URB1, USF3,
USP14, USP19, USP22, USP3, USP36, VAX2, VGLL4, VILL, VIM, VPS13B, VPS26C, VPS33A, VPS36, VPS37A, VPS37B, VPS51, VPS52, VPS72, VPS9D1, VTA1, VWA5B2, VWA7, WASHC2A, WASHC5, WBP4,
WDFY1, WDFY2, WDR13, WDR4, WDR53, WDR74, WDR83, WDR83OS, WDR90, WEE1, WFDC2, WFDC3, WIF1, WIPI1, WNT2B, WSB2, WWC1, WWOX, WWP1, XKRX, XPO1, XRCC2, XRCC3, YAP1, YBX3,
YIF1A, YJU2, YTHDC2, YTHDF3, ZAR1L, ZBTB20, ZBTB3, ZBTB37, ZC3H11A, ZC3H3, ZCCHC9, ZCWPW1, ZCWPW2, ZDHHC1, ZDHHC16, ZDHHC18, ZDHHC24, ZDHHC7, ZFAND2A, ZFAND2B, ZFAND4, ZFAND6, ZFP36L1, ZFP57, ZFP64,
ZFPL1, ZFYVE16, ZFYVE21, ZFYVE27, ZMYM1, ZMYM2, ZMYM5, ZMYND8, ZNF143, ZNF180, ZNF200, ZNF281, ZNF331, ZNF335, ZNF451, ZNF460, ZNF473, ZNF484, ZNF490, ZNF519, ZNF530, ZNF547, ZNF549, ZNF564, ZNF580,
ZNF581, ZNF593, ZNF594, ZNF609, ZNF629, ZNF653, ZNF654, ZNF681, ZNF687, ZNF697, ZNF705EP, ZNF709, ZNF718, ZNF721, ZNF724, ZNF76, ZNF775, ZNF791, ZNF792, ZNF8, ZNF823, ZNRD2, ZP3, ZRANB3, ZSWIM3,
ZSWIM4, ZYX
